ALX3 (Homo sapiens): relations recorded in MSigDB transcription factor motif sets

ALX3 has its expression controlled by GABPB1; GFI1; GTF2A1; GTF2A2; LMO2; MAF; NHLH1; TCF3; ZEB1.